# response to magnesium ion (GO:0032026)

Organism: Homo sapiens
Source: miEAA, GO Annotations indirect mature

microRNAs (98):
- hsa-miR-6511a-5p
- hsa-miR-766-5p
- hsa-miR-211-3p
- hsa-miR-6889-5p
- hsa-miR-4739
- hsa-miR-4637
- hsa-let-7e-5p
- hsa-miR-648
- hsa-miR-4270
- hsa-miR-34a-5p
- hsa-miR-198
- hsa-miR-4276
- hsa-miR-92a-2-5p
- hsa-miR-3665
- hsa-miR-3163
- hsa-miR-1827
- hsa-miR-650
- hsa-miR-153-3p
- hsa-miR-455-3p
- hsa-let-7f-5p
- hsa-miR-1321
- hsa-miR-675-3p
- hsa-miR-3529-3p
- hsa-miR-20a-5p
- hsa-miR-125a-3p
- hsa-miR-5680
- hsa-miR-3065-5p
- hsa-miR-320c
- hsa-miR-4302
- hsa-miR-3609
- hsa-miR-4655-5p
- hsa-miR-19b-3p
- hsa-let-7i-5p
- hsa-miR-92a-3p
- hsa-miR-410-3p
- hsa-miR-6754-5p
- hsa-miR-132-3p
- hsa-miR-4418
- hsa-miR-6825-5p
- hsa-miR-2467-3p
- hsa-miR-509-3-5p
- hsa-miR-4450
- hsa-miR-3612
- hsa-miR-19a-3p
- hsa-miR-7-2-3p
- hsa-let-7c-5p
- hsa-miR-182-5p
- hsa-miR-6756-5p
- hsa-miR-657
- hsa-miR-1252-3p
- hsa-miR-155-5p
- hsa-miR-7-1-3p
- hsa-miR-6777-5p
- hsa-miR-27b-3p
- hsa-miR-4441
- hsa-miR-6499-3p
- hsa-miR-377-5p
- hsa-miR-4528
- hsa-miR-1910-3p
- hsa-miR-5003-5p
- hsa-let-7b-5p
- hsa-miR-30a-5p
- hsa-miR-6857-5p
- hsa-miR-4537
- hsa-miR-190a-3p
- hsa-miR-487b-3p
- hsa-miR-6516-5p
- hsa-miR-380-3p
- hsa-miR-4495
- hsa-miR-30a-3p
- hsa-miR-567
- hsa-miR-297
- hsa-miR-1205
- hsa-miR-4458
- hsa-miR-1-3p
- hsa-miR-7-5p
- hsa-miR-34c-5p
- hsa-miR-202-3p
- hsa-miR-3149
- hsa-miR-8084
- hsa-let-7a-5p
- hsa-miR-98-5p
- hsa-let-7g-5p
- hsa-miR-411-3p
- hsa-miR-6766-5p
- hsa-miR-34b-3p
- hsa-miR-379-3p
- hsa-miR-17-5p
- hsa-miR-6086
- hsa-miR-509-5p
- hsa-let-7d-5p
- hsa-miR-4500
- hsa-miR-4257
- hsa-miR-548c-3p
- hsa-miR-3121-3p
- hsa-miR-6733-3p
- hsa-miR-4756-5p
- hsa-miR-491-5p
